# synaptic ribbon

Organism: Macaca mulatta
Source: Gene Ontology annotations
Aspect: cellular component
Evidence codes: IEA electronic annotation

A non-membrane bound, electron dense structure associated that extends perpendicular to the presynaptic membrane in ribbon synapses. The ribbon's surface is studded with small particles to which synaptic vesicles tether via fine filaments. The tethered vesicles function as a pool, several fold greater than the docked pool available for fast release, which supports sustained release of vesicles. Synaptic ribbons may be plate like or spherical.

Genes annotated directly (2):
- CACNA1D (calcium voltage-gated channel subunit alpha1 D): is active in, IEA
- RBP2 (retinol binding protein 2): is active in, IEA

Identifier: GO:0098681
Parent terms: is a intracellular membraneless organelle
